Gene set: GOBP_RESPONSE_TO_AXON_INJURY
Species: Mus musculus
Database: MSigDB 2026.2.Mm, GO biological process
Description: response to axon injury
Exact source: GO:0048678

Members (95):
Enpp1, Nefl, Fgfr3, Inpp5f, Lrp1, Bcl2, Mmp2, Matn2, Ntrk3, Kremen1, Xylt1, Cdk1, Trpv1, Omg, Rtn4rl1, Lrig2, Apoa4, Sarm1, P2rx4, Sod1, Adam17, Flna, Nefh, Tnr, Morn4,
Ndel1, Drd2, Chl1, Nppc, Flrt3, Apod, Rtca, Bax, Cntf, Braf, Folr1, Bdnf, Nrep, Tnc, Jun, Isl1, Gipr, Nrg1, Mtr, Epha4, Map1b, Dag1, Ptprs, Erbb2, Slc1a1,
Igf1r, Fkbp1b, Cspg5, Pum2, Cst3, Shh, Cers2, Mag, Kcnb1, Epo, Ctnna1, Rtn4, Lamb2, Grn, Map2k1, Rtn4rl2, Arf4, Fgf2, Tyrobp, D130043K22Rik, Tspo, Bex1, Ptn, Fignl2, Scarf1,
Ntrk1, Sod2, P2ry12, Mapk8ip3, Dhfr, Dpysl3, Pten, Bnip3, Trem2, Ptprf, Jak2, Plcg2, Ndp, Rgma, Neo1, Matn4, Rtn4r, Klf4, Map2k2, Stk24
